PMC6547541-13059 2019 1713 MOESM2 ESM.xlsx-Clo DN-Unnamed 56
Homo sapiens, Enrichr library Rummagene signatures

Study: PMC6547541
Set type: gene sets mined from supplementary tables of open-access papers
Resource: https://rummagene.com/

Labelled down (16):
SNRPA, ZMIZ2, SRCAP, SULT1A1, SULT1A3, TCF19, SPTY2D1, ZBTB16, NCOA2, SARS2, SPAG9, SETD1B, SULT1A2, TRIB2, SULT1A4, SHKBP1
